# peptidyl-tyrosine phosphorylation

Organism: Homo sapiens
Source: Harmonizome dataset GO Biological Process Annotations 2015
Set type: biological process

The phosphorylation of peptidyl-tyrosine to form peptidyl-O4'-phospho-L-tyrosine. (Gene Ontology, GO_0018108)

Genes (151):
ABI1, ABI2, ABI3, ABL1, ABL2, ALK, AXL, BAZ1B, BCR, BLK, BMX, BTK, CAMKK2, CEP43, CLK1, CLK2, CLK3, CLK4, CSF1R, CSK, DDR1, DDR2, DSTYK, DYRK1A, DYRK1B,
DYRK2, DYRK3, DYRK4, EFEMP1, EGF, EGFR, EIF2AK2, EPHA1, EPHA10, EPHA2, EPHA3, EPHA4, EPHA5, EPHA6, EPHA7, EPHA8, EPHB1, EPHB2, EPHB3, EPHB4, ERBB2, ERBB4, F2R, FER, FES,
FGFR1, FGFR2, FGFR3, FGFR4, FGR, FLT1, FLT3, FLT4, FRK, FYN, GHR, HCK, IFNL4, IGF1R, IL12RB1, IL12RB2, IL15, IL21, INSR, INSRR, ITK, JAK1, JAK2, JAK3, KDR,
KIT, LCK, LEP, LIF, LMTK1, LTK, LYN, MAP2K1, MAP2K2, MAP2K3, MAP2K4, MAP2K5, MAP2K6, MAP2K7, MAP3K11, MAP3K21, MAP3K9, MAPK3, MATK, MELK, MERTK, MET, MST1R, MUSK, NEK1,
NPTN, NTRK1, NTRK2, NTRK3, OSM, PDGFB, PDGFRA, PDGFRB, PEAK1, PKDCC, PRAG1, PRKCD, PRLR, PTK2, PTK2B, PTK6, PTK7, PTPN6, PXN, RELN, RET, RIPK2, ROR1, ROR2, ROS1,
RYK, SCYL1, SHC1, SRC, SRMS, STAT5A, STK16, STYK1, SYK, TEC, TEK, TESK1, TESK2, TIE1, TNK1, TNK2, TRIM27, TTK, TTN, TXK, TYK2, TYRO3, WEE1, WEE2, YES1,
ZAP70

Link: http://amigo.geneontology.org/amigo/term/GO:0018108
